microRNA set: Rap1gds1
Species: Mus musculus
Database: miEAA, NPInter mature

microRNAs (1):
mmu-miR-182-5p
